spine apparatus assembly
Rattus norvegicus, Gene Ontology annotations

The aggregation, arrangement and bonding together of a set of components to form a spine apparatus.

Identifier: GO:1905355
Synonyms: spine apparatus formation
Parent terms: is a organelle assembly
Aspect: biological process
Evidence codes: IBA biological aspect of ancestor; ISO sequence orthology

Genes annotated directly (1):
- Synpo (synaptopodin): involved in, IBA; ISO
